# developmental and epileptic encephalopathy 121

Organism: Xenopus laevis
Source: Alliance of Genome Resources disease annotations
Evidence codes: IEA electronic annotation

A developmental and epileptic encephalopathy that is characterized by neonatal- or infantile-onset epilepsy, global developmental delay or intellectual disability, and death in infancy, childhood, or early adulthood and that has material basis in homozygous mutation in the LGI1 gene on chromosome 10q23.

Associated genes (2):
- lgi1.L (leucine-rich, glioma inactivated 1 L homeolog): implicated via orthology, IEA based on LGI1 (Hsa)
- lgi1.S (leucine-rich, glioma inactivated 1 S homeolog): implicated via orthology, IEA based on LGI1 (Hsa)

Identifier: DOID:0051090
Synonyms: DEE121
Parent terms: is a autosomal recessive disease; is a developmental and epileptic encephalopathy
